# nervous system process involved in regulation of systemic arterial blood pressure

Organism: Mus musculus
Source: Gene Ontology annotations
Aspect: biological process
Evidence codes: IMP mutant phenotype; ISA sequence alignment

The regulation of blood pressure mediated by detection of stimuli and a neurological response.

Genes annotated directly (3):
- Drd2 (dopamine receptor D2): acts upstream of or within, IMP (occurs in sympathetic nervous system) PMID:11566895
- Calca (calcitonin/calcitonin-related polypeptide, alpha): acts upstream of or within, ISA PMID:10642343
- Mecp2 (methyl CpG binding protein 2): acts upstream of or within, IMP PMID:17544925

Further genes annotated to more specific terms (20):
- Ace2 (angiotensin converting enzyme 2)
- Adra1a (adrenergic receptor, alpha 1a)
- Adra1b (adrenergic receptor, alpha 1b)
- Adra1d (adrenergic receptor, alpha 1d)
- Agt (angiotensinogen)
- Agtr1a (angiotensin II receptor, type 1a)
- Agtr2 (angiotensin II receptor, type 2)
- Asic2 (acid-sensing ion channel 2)
- Cartpt (CART prepropeptide)
- Chrm3 (cholinergic receptor, muscarinic 3, cardiac)
- Chrna7 (cholinergic receptor, nicotinic, alpha polypeptide 7)
- Kcnk3 (potassium channel, subfamily K, member 3)
- Klk1b26 (kallikrein 1-related petidase b26)
- Manf (mesencephalic astrocyte-derived neurotrophic factor)
- Nav2 (neuron navigator 2)
- P2rx2 (purinergic receptor P2X, ligand-gated ion channel, 2)
- Rps6ka2 (ribosomal protein S6 kinase A2)
- Sod2 (superoxide dismutase 2, mitochondrial)
- Tacr1 (tachykinin receptor 1)
- Tnni3 (troponin I, cardiac 3)

Identifier: GO:0001976
Synonyms: blood pressure regulation by neurological process; neurological process involved in regulation of systemic arterial blood pressure; neurological system process involved in regulation of systemic arterial blood pressure
Parent terms: is a nervous system process; part of regulation of systemic arterial blood pressure
Child terms with annotated genes: regulation of systemic arterial blood pressure by carotid sinus baroreceptor feedback (5); regulation of systemic arterial blood pressure by chemoreceptor signaling (2); regulation of systemic arterial blood pressure by ischemic conditions (2); brain renin-angiotensin system (7); regulation of systemic arterial blood pressure by baroreceptor feedback (7); regulation of systemic arterial blood pressure by aortic arch baroreceptor feedback (1); regulation of systemic arterial blood pressure by neurotransmitter (3)
